Organism: Caenorhabditis elegans
Source: WormEnrichr library Coexpression Predicted GO Biological Process 2018
Set type: genes predicted for the term from their co-expression with genes already linked to it

Genes (147):
- acl-9 (Phospholipid/glycerol acyltransferase domain-containing protein)
- act-2 (Actin-2)
- air-1 (Aurora kinase)
- ari-1.4 (Ariadne domain-containing protein;RBR-type E3 ubiquitin transferase)
- arl-8 (ADP-ribosylation factor-like protein 8B)
- arv-1 (Protein ARV)
- asd-1 (RRM domain-containing protein)
- bath-41 (BTB and MATH domain-containing protein 41)
- bath-42 (BTB and MATH domain-containing protein 42)
- blos-4 (Biogenesis of lysosome-related organelles complex 1 subunit 4)
- C04B4.2 (EF-hand domain-containing protein)
- C55B6.1 (Carbohydrate kinase FGGY C-terminal domain-containing protein;Glycerol kinase)
- capg-2 (CAP-G condensin subunit)
- ccr-4 (poly(A)-specific ribonuclease)
- ccz-1 (Vacuolar fusion protein CCZ1 homolog)
- cdc-25.1 (M-phase inducer phosphatase cdc-25.1)
- cdk-1 (Cyclin-dependent kinase 1)
- cdk-7 (Cyclin-dependent kinase 7)
- cdl-1 (Histone RNA hairpin-binding protein)
- ced-2 (Cell death abnormality protein 2;SH3 domain-containing protein)
- cfim-1 (Cleavage and polyadenylation specificity factor subunit 5)
- cfp-1 (CXXC-type zinc finger protein 1)
- cks-1 (Cyclin-dependent kinases regulatory subunit)
- cpna-3 (VWFA domain-containing protein)
- cpsf-4 (Cleavage and polyadenylation specificity factor subunit 4)
- cyb-1 (G2/mitotic-specific cyclin-B1)
- cyb-2.1 (G2/mitotic-specific cyclin-B)
- cyb-2.2 (Cyclin N-terminal domain-containing protein)
- cyb-3 (G2/mitotic-specific cyclin-B3)
- cyy-1 (Cyclin-Y)
- daf-18 (Phosphatidylinositol 3,4,5-trisphosphate 3-phosphatase and dual-specificity protein phosphatase daf-18)
- dhfr-1 (Putative dihydrofolate reductase)
- dlc-1 (Dynein light chain 1, cytoplasmic)
- dscc-1 (Sister chromatid cohesion protein DCC1)
- dvc-1 (DNA-dependent metalloprotease dvc-1)
- E02H4.6 (non-specific serine/threonine protein kinase)
- edc-3 (DFDF domain-containing protein)
- ensa-1 (mRNA stability protein)
- ergo-1 (Piwi domain-containing protein;Piwi-like protein ergo-1)
- evl-18 (Cell division control protein 45 homolog)
- F52B5.2 (Protein kinase domain-containing protein)
- F56F11.4 (AAA+ ATPase domain-containing protein)
- fath-1 (Fatty acid 2-hydroxylase)
- fem-2 (Protein phosphatase fem-2)
- fem-3 (Sex-determination protein fem-3)
- fsn-1 (F-box/SPRY domain-containing protein 1)
- gfl-1 (YEATS domain-containing protein)
- gld-3 (Defective in germ line development protein 3)
- gpd-1 (Glyceraldehyde-3-phosphate dehydrogenase 1)
- gtf-2H2C (General transcription factor IIH subunit 2)
- hel-1 (Spliceosome RNA helicase DDX39B homolog)
- hop-1 (Presenilin hop-1)
- jmjd-2 (Lysine-specific demethylase 4)
- lag-1 (Suppressor of hairless protein homolog)
- let-49 (Mediator of RNA polymerase II transcription subunit 7)
- let-70 (Ubiquitin-conjugating enzyme E2 2)
- let-92 (Serine/threonine-protein phosphatase 2A catalytic subunit)
- lin-37 (uncharacterized protein)
- lin-54 (CRC domain-containing protein;Protein lin-54)
- mbk-2 (Dual specificity tyrosine-phosphorylation-regulated kinase mbk-2)
- mcm-7 (DNA replication licensing factor MCM7)
- meg-1 (Protein meg-1)
- meg-2 (Protein meg-2)
- meg-3 (uncharacterized protein)
- meg-4 (J domain-containing protein)
- mei-1 (Meiotic spindle formation protein mei-1)
- mek-1 (Dual specificity mitogen-activated protein kinase kinase mek-1)
- mel-26 (Protein maternal effect lethal 26;Protein roadkill)
- mes-1 (Protein mes-1)
- mes-4 (Histone-lysine N-methyltransferase mes-4)
- mex-5 (Zinc finger protein mex-5)
- mex-6 (Zinc finger protein mex-6)
- mig-32 (Polycomb group RING finger protein 3 homolog mig-32)
- mrg-1 (Mortality factor related protein 1)
- mvb-12 (Multivesicular body subunit 12A)
- mys-1 (Histone acetyltransferase Tip60 homolog)
- nasp-2 (Tetratricopeptide SHNi-TPR domain-containing protein)
- npp-18 (Nucleoporin SEH1)
- npp-19 (Nucleoporin NUP35)
- npp-22 (Nucleoporin ndc-1)
- nyn-2 (Zc3h12a-like Ribonuclease NYN domain-containing protein)
- oma-1 (CCCH-type zinc finger protein oma-1)
- oma-2 (CCCH-type zinc finger protein oma-2)
- ooc-3 (Chloride channel CLIC-like protein 1)
- otub-1 (Ubiquitin thioesterase otubain-like)
- pak-2 (Serine/threonine-protein kinase pak-2)
- pal-1 (Homeobox protein pal-1)
- patr-1 (Protein PAT1 homolog 1)
- pbs-2 (Proteasome subunit beta)
- pbs-7 (Proteasome subunit beta)
- pcn-1 (Proliferating cell nuclear antigen)
- pgm-3 (Phosphoacetylglucosamine mutase)
- pie-1 (Pharynx and intestine in excess protein 1)
- pig-1 (Maternal embryonic leucine zipper kinase)
- pigv-1 (GPI mannosyltransferase pigv-1)
- plin-1 (Perilipin-1 homolog)
- plk-1 (Serine/threonine-protein kinase plk-1)
- pos-1 (RNA-binding protein pos-1)
- pqn-51 (Prion-like-(Q/N-rich)-domain-bearing protein)
- puf-6 (Pumilio domain-containing protein 6)
- rad-23 (UV excision repair protein RAD23)
- rad-51 (DNA repair protein RAD51 homolog)
- rae-1 (mRNA export factor rae-1)
- raga-1 (GTP-binding protein)
- ran-1 (GTP-binding nuclear protein ran-1)
- rbm-22 (Pre-mRNA-splicing factor RBM22)
- rfc-3 (Replication factor C subunit 3)
- rnp-1 (RNA-binding protein rnp-1)
- rpn-6.1 (putative 26S proteasome regulatory subunit rpn-6.1)
- rpn-7 (26S proteasome non-ATPase regulatory subunit 6)
- rpt-1 (26S proteasome regulatory subunit 7)
- rpt-5 (26S protease regulatory subunit 6A)
- rsp-4 (putative splicing factor, arginine/serine-rich 4)
- sam-4 (BLOC-1-related complex subunit 5)
- samp-1 (Transmembrane protein 201 homolog)
- sand-1 (Vacuolar fusion protein MON1 homolog)
- saps-1 (Serine/threonine-protein phosphatase 6 regulatory subunit)
- sip-1 (Stress-induced protein 1)
- spn-4 (RRM domain-containing protein)
- spr-2 (Suppressor of presenilin-2)
- ssup-72 (RNA polymerase II subunit A C-terminal domain phosphatase ssup-72)
- sun-1 (Sun domain-containing protein 1)
- sup-17 (Disintegrin and metalloproteinase domain-containing protein 10 homolog)
- sur-6 (Serine/threonine-protein phosphatase 2A regulatory subunit sur-6)
- tba-1 (Tubulin alpha chain)
- tbc-2 (PH domain-containing protein)
- tbg-1 (Tubulin gamma chain)
- tbp-1 (TATA-box-binding protein)
- tdpt-1 (5'-tyrosyl-DNA phosphodiesterase)
- tsp-12 (Tetraspanin-12)
- ubc-18 (Ubiquitin-conjugating enzyme E2 ubc-18)
- ubc-9 (SUMO-conjugating enzyme UBC9)
- unc-61 (Septin;Septin-type G domain-containing protein)
- usip-1 (U6 snRNA-specific terminal uridylyltransferase)
- usp-46 (Ubiquitin carboxyl-terminal hydrolase 46)
- vps-29 (Vacuolar protein sorting-associated protein 29)
- vps-39 (CNH domain-containing protein;Vacuolar protein sorting-associated protein 39 homolog)
- wee-1.3 (Membrane-associated tyrosine- and threonine-specific cdc2-inhibitory kinase wee-1.3)
- xpo-1 (Exportin-1 C-terminal domain-containing protein;Importin N-terminal domain-containing protein)
- xpo-2 (Exportin-2;Exportin-2 C-terminal domain-containing protein)
- Y57G11C.33 (Ras modification protein ERF4)
- zen-4 (Kinesin-like protein)
- zer-1 (Zyg eleven-related protein 1)
- zif-1 (Zinc finger-interacting factor 1)
- zipt-11 (Zinc transporter ZIP11)
- ztf-8 (C2H2-type domain-containing protein)
- zyg-11 (Early embryogenesis protein zyg-11)

Gene list: regulation of protein metabolic process (GO:0051246)
